Organism: Homo sapiens
Source: Harmonizome dataset GO Biological Process Annotations 2015
Set type: biological process

Genes (9):
- CLIP3 (CAP-Gly domain containing linker protein 3)
- EML2 (EMAP like 2)
- FKBP4 (FKBP prolyl isomerase 4)
- INPP5J (inositol polyphosphate-5-phosphatase J)
- MAPRE1 (microtubule associated protein RP/EB family member 1)
- SNCA (synuclein alpha)
- STMN1 (stathmin 1)
- STMN2 (stathmin 2)
- TBCD (tubulin folding cofactor D)

Set: negative regulation of microtubule polymerization
Any process that stops, prevents, or reduces the frequency, rate or extent of microtubule polymerization. (Gene Ontology, GO_0031115)
Link: http://amigo.geneontology.org/amigo/term/GO:0031115
